# LAMA3

Organism: Homo sapiens
Source: miEAA, miRTarBase mature

microRNAs (2):
hsa-miR-181a-5p, hsa-miR-26b-5p
